# PD242228

Organism: Homo sapiens
Source: Probes & Drugs

Targets (4):
- AKT2 (AKT serine/threonine kinase 2): biochemical pActivity 4.23
- ALOX15 (arachidonate 15-lipoxygenase): biochemical pActivity 5.2
- HTT (huntingtin): biochemical pActivity 5.0
- MAP3K5 (mitogen-activated protein kinase kinase kinase 5): biochemical pActivity 4.77
